Organism: Gallus gallus
Source: miEAA, GO Annotations indirect mature

microRNAs (1):
gga-miR-221-3p

microRNA set: cell-substrate adhesion (GO:0031589)
